TG(24:1(15Z)/24:1(15Z)/20:4(8Z,11Z,14Z,17Z))
Homo sapiens, Harmonizome dataset HMDB Metabolites of Enzymes

Link: http://www.hmdb.ca/metabolites/HMDB52152
Set type: metabolite
Association: protein-metabolite associations by manual literature curation
Measurement: association by literature curation

Genes (34):
PLB1, LIPC, LIPF, DGAT2, APOA1, APOC3, APOA5, CES1, PNPLA4, LIPG, PNLIPRP1, MOGAT1, CPT2, PNPLA3, DGAT1, PNLIP, LIPE, CD36, MGLL, APOA4, PNLIPRP2, LIPA, APOB, CETP, APOE,
CEL, CPT1A, CPT1B, LPL, MTTP, MOGAT3, MOGAT2, SLC27A1, P4HB
